BXPC3 PANCREAS TenPx23
Homo sapiens, Enrichr library CCLE Proteomics 2020

Set type: proteins with high abundance in a cell line or tissue by mass spectrometry
Resource: https://portals.broadinstitute.org/ccle

Genes (468):
PTPRK, STAU1, SPATS2, EFNB1, PPA2, C14orf93, ING2, NCOA3, FAM110A, VSTM2L, ADH7, DGCR8, BAIAP2L1, COL7A1, SLIT1, CLU, MRM2, HBP1, NBR1, BAG3, ZHX2, CCDC69, BAD, GCC1, SFMBT2,
MCPH1, ITGB4, TLE3, CD58, PGAP4, AFDN, ZNF574, HES1, STRN4, PEX3, ABLIM1, CRYBG2, PODXL, NCOA4, LRRC57, SLC38A5, ETHE1, CDC42EP5, NDFIP2, BRDT, TCP11L2, ZNF770, SLC37A1, GOLGA7, FAM89B,
KDF1, C16orf54, THADA, NUMB, PKP4, KLF10, ZNF688, PDLIM1, OBSCN, ANO2, PLEKHA1, CAV1, LSR, LDLRAP1, DHRS9, RBMS2, CST3, C3orf38, PHLDA1, MKI67, EPB41L1, MRPS21, TRIM29, MS4A1, SERPINC1,
SHANK2, SACK1F, THEM6, PRXL2A, IGFBP6, AJUBA, EXPH5, TGFBR2, HVCN1, RHOD, PHLDA2, EPHA6, TMEM59, DNAH2, CHP1, CEACAM6, DLD, ELF2, PCDHB14, RBM18, CDCA4, APOB, NHSL3, MCC, NOL4L,
DNTTIP1, B9D1, JPH1, NRIP1, CFB, MGA, DGKD, RPP25, PPP1R13B, ALPK3, ALDH4A1, CCDC85C, GOLM1, PADI3, FOSB, ZFPM1, CTTNBP2NL, PPP1R12B, VILL, GPATCH1, IFNGR1, FOXK1, MECOM, MPPE1, PACSIN3,
BTBD10, KIAA1217, RREB1, TAX1BP3, DLST, PRDM11, ARHGEF16, MEAK7, ZMYND19, LRIF1, KIF7, PHF12, TJP3, CTNNA1, OFD1, C11orf52, PITX1, IRF6, NFIA, EFCAB14, HTRA1, C19orf12, PENK, VRK2, SLC12A6,
ARHGEF5, CEACAM5, SELENOS, PPP2R3C, HHEX, AHNAK, NGRN, RPRD1B, TNS4, KRT17, ZNF408, LRRC8A, TMBIM6, EHBP1L1, TMED3, DNAH5, PLXNB1, PLEKHG3, PRAG1, KLC3, PADI1, PPL, KLF13, ZNF746, ZNF845,
SEPTIN9, SELP, AFAP1L2, EEPD1, LNX2, CTBP2, SLC9A1, RXRA, PAWR, AGR2, GID4, DLAT, SOX3, GBP6, BANP, HNRNPUL2, PURG, NKIRAS2, GALNT11, RNLS, PURB, DENND11, CDH11, MECR, SRC,
CDCA2, ZDHHC5, NOSIP, LPCAT4, TRAF3, CTNND1, CKMT1A, TUBGCP5, SLITRK6, SLC25A24, FLNB, PHF2, CNOT12, KLHL26, TSPAN10, SKIL, PDIA3, TAPBPL, RCC1L, TP73, TMOD3, JAG2, ULBP2, CEP170B, CEP72,
GABPB2, MAGEA3, CTNNB1, GALNT5, RLIM, LMO7, SCEL, HIVEP1, ZNF3, ANLN, CEP164, HYLS1, BHLHE40, PLXNA1, PRR12, MPRIP, CTNND2, FCHSD1, SPRR2D, SOX7, MICALL1, BRMS1L, RAB11FIP1, PERP, ABAT,
VPS13B, CSDE1, AQP3, PALMD, RAI1, PRELID3B, GATM, SPICE1, WTIP, RBBP8, EPS8L1, ZMIZ2, ZFP91, BPIFB2, SPOP, AFF4, ACAA2, CCDC186, CMIP, SLC37A2, PKP1, MEGF6, DLG2, RC3H2, CLOCK,
TNFRSF21, KIAA1671, SKI, QSER1, BRPF3, LIMA1, MT1X, LY6D, SERPINB5, MICALL2, EVPL, PALB2, SNCG, ESPN, LRFN4, SNAI2, PPP1R13L, TACC2, MRE11, MAMDC2, ETV6, PCDHGA11, TAL1, POF1B, PCLAF,
CIC, SEMA4B, BCL9L, SPINT2, PCSK5, INAVA, DCLRE1B, LGMN, TPSAB1, NR2F1, COL4A6, CCDC61, SPEN, SDCBP, SPRR1B, FOXN3, ATXN7L1, ETAA1, TGOLN2, PKP3, SCAF1, AMBRA1, HAPLN3, ERVMER34-1, CPA4,
RBM22, BCL11B, RET, RRBP1, IFITM3, MUC4, EPN3, KRT3, TINAGL1, TXNL4B, SELENOH, CORO2A, ACAA1, ZNF418, ST14, RBM5, CCNA1, ELK4, SCAF11, CAV2, SLC16A6, ANKRD11, TRMO, ZGPAT, TSPAN3,
CHCHD1, KLF5, GATA6, SACK1H, TPRG1L, S100A16, CD86, DMAC2, GMEB1, FAM199X, GATAD2A, DSG2, NAB1, RELT, COL17A1, IRS1, B3GNT3, KMT5B, SDCBP2, ESRRA, UGT1A10, PPP2R3A, RNF167, CEACAM7, SUPT20H,
ESCO2, THBD, AUH, OXNAD1, MYOF, TRA2A, FBLIM1, YTHDF1, LYPD3, C6orf47, FANCB, PI3, KNL1, SOX13, TP63, ZBTB17, CDH24, LCN2, NIPBL, DHRS3, TMEM258, LAD1, NR2F2, RBM23, TLE5,
FMR1, BHMT, CEACAM1, ICAM1, LAPTM5, ATXN1L, TXLNA, CTSH, ABI1, TNRC18, LUZP1, CAMSAP3, DNER, NECTIN1, TSHZ1, NOL4, MYZAP, CTNNA2, HMGXB3, FAM3C, ZNF174, PPDPF, SIX4, PTPRU, AMER1,
ASH1L, MPZL2, CDC25B, TAX1BP1, CXCL1, ITGA6, PTPRA, RNASE2, JAG1, WNT7A, ANO1, FERMT1, ZNF185, PLXNB2, GFOD1, DAAM1, RND3, GOLGA7B, KCNN4, KLF3, FST, FAM111B, CSNK1D, GPX2, TRIM26,
SLC5A3, TCHP, MARK3, ACTN4, ATP1B1, TMEM54, C1orf116, ZBTB5, ABLIM2, PRSS57, DBT, CCDC120, PWWP2B, TASP1, POP7, DIDO1, DHRS1, USP3
